Organism: Homo sapiens
Source: Harmonizome
Statements describing functions of genes distilled from biomedical publications

CXCL10, IFNL3 (hcvhivcoinfected)
IFITM1, IFITM2, IFITM3, RSAD2 (ifitm2; interferon induced transmembrane protein 2.  (NCBI Entrez Gene Database, 10581))
ADAMTS13, BMP1, PCOLCE, TMPRSS6, VWF (cub1)
CBS, CTH, MTRR (transsulfuration; The interconversion of homocysteine and cysteine via cystathionine. In contrast with enteric bacteria and mammals, Saccharomyces cerevisiae has two transsulfuration pathways employing two separate sets of enzymes. (Gene Ontology, GO_0019346))
DPF3, STAT5A, STAT5B (dpf3; D4, zinc and double PHD fingers, family 3. This gene encodes a member of the D4 protein family. The encoded protein is a transcription regulator that binds acetylated histones and is a component of the BAF chromatin remodeling complex. Alternate splicing results in multiple transcript variants encoding different isoforms. [provided by RefSeq, Jul 2013] (NCBI Entrez Gene Database, 8110))
LRRK2, RAB5B (rab5b; RAB5B, member RAS oncogene family.  (NCBI Entrez Gene Database, 5869))
ARHGAP32, MIR132 (mir132p250gap)
MAPT, PIN1, PPP2CA, SLC26A4 (p301l)
CHGA, LACRT, MFN2, TXN (hsg)
FOXP3, ICOSLG (icoslg; inducible T-cell co-stimulator ligand.  (NCBI Entrez Gene Database, 23308))
MIR376C, PCTP (pctp; phosphatidylcholine transfer protein.  (NCBI Entrez Gene Database, 58488))
CLNS1A, CRTC2, PRMT5, RIOK1, RIOK2 (riok1; RIO kinase 1. This gene includes two alternatively spliced transcript variants, which encode different isoforms. The function of this gene has not been determined. [provided by RefSeq, Jul 2008] (NCBI Entrez Gene Database, 83732))
MIR429, ONECUT1, ONECUT2 (onecut2; one cut homeobox 2. This gene encodes a member of the onecut family of transcription factors, which are characterized by a cut domain and an atypical homeodomain. The protein binds to specific DNA sequences and stimulates expression of target genes, including genes involved in melanocyte and hepatocyte differentiation. [provided by RefSeq, Jul 2008] (NCBI Entrez Gene Database, 9480))
XYLT1, XYLT2 (xtii)
KAT8, MSL1, MSL2, MSL3, MTOR, NUP153 (msl)
CXCL8, IL6 (conjunctivochalasis)
CD247, GRB2, ZAP70 (cd3zetazap70grb2)
AHR, AIP, ESR1, HSP90AA1 (xap2)
CXCL1, CXCL6, CXCL8, CXCR1, CXCR2, MMP2 (cxcl6; chemokine (C-X-C motif) ligand 6.  (NCBI Entrez Gene Database, 6372))
SSX4, XAGE1B (xage1)
TUBG1, TUBG2 (tubg2; tubulin, gamma 2.  (NCBI Entrez Gene Database, 27175))
ICAM1, SELE (xenon)
MTPAP, SUPV3L1 (mtpap; mitochondrial poly(A) polymerase. The protein encoded by this gene is a member of the DNA polymerase type-B-like family. This enzyme synthesizes the 3' poly(A) tail of mitochondrial transcripts and plays a role in replication-dependent histone mRNA degradation.[provided by RefSeq, Jan 2011] (NCBI Entrez Gene Database, 55149))
CHMP6, EGFR, VPS4A (chmp6; charged multivesicular body protein 6. This gene encodes a member of the chromatin-modifying protein/charged multivesicular body protein family. Proteins in this family are part of the ESCRT-III (endosomal sorting complex required for transport III) which degrades surface receptors, and in biosynthesis of endosomes. [provided by RefSeq, Mar 2012] (NCBI Entrez Gene Database, 79643))
AREG, BTC, EREG, ERN1, HGF, KRAS (ereg; epiregulin. Epiregulin is a member of the epidermal growth factor family. Epiregulin can function as a ligand of EGFR (epidermal growth factor receptor), as well as a ligand of most members of the ERBB (v-erb-b2 oncogene homolog) family of tyrosine-kinase receptors. [provided by RefSeq, Jul 2008] (NCBI Entrez Gene Database, 2069))
CAMP, TLR1, TLR2 (curli)
BCL2, CASP3, CDKN2A, SFRP4 (ca46)
AFAP1L2, AKT1 (xb130)
GJA8, TRAPPC2, TRAPPC8, TRAPPC9 (d47y)
INSL5, RLN3, RXFP3, RXFP4 (rxfp4; relaxin/insulin-like family peptide receptor 4. GPR100 is a member of the rhodopsin family of G protein-coupled receptors (GPRs) (Fredriksson et al., 2003 [PubMed 14623098]).[supplied by OMIM, Mar 2008] (NCBI Entrez Gene Database, 339403))

Collection: GeneRIF Biological Term Annotations
